Organism: Rattus norvegicus
Source: miEAA, GO Annotations indirect mature

microRNAs (1):
- rno-miR-30a-5p

microRNA set: T cell activation involved in immune response (GO:0002286)
